GO term: amine transmembrane transporter activity
Species: Sus scrofa
Database: Gene Ontology annotations
Description: Enables the transfer of amines, including polyamines, from one side of a membrane to the other. Amines are organic compounds that are weakly basic in character and contain an amino (-NH2) or substituted amino group.
Identifier: GO:0005275
Synonyms: amine/polyamine transmembrane transporter activity; amino acid-polyamine transmembrane transporter activity
Parent terms: is a transmembrane transporter activity
Child terms with annotated genes: methylammonium transmembrane transporter activity (2); ethanolamine transmembrane transporter activity (3)
Aspect: molecular function
Evidence codes: IEA electronic annotation

Genes annotated directly (2):
- SLC22A16 (solute carrier family 22 member 16): enables, IEA
- SLC22A2 (solute carrier family 22 member 2): enables, IEA

Further genes annotated to more specific terms (5):
SLC44A2, AQP8, FLVCR2, FLVCR1, RHAG
